hyp7
Caenorhabditis elegans, WormBase anatomy annotations

Postembryonic large hypodermal syncytium

Identifier: WBbt:0004635
Parent terms: is a hyp7 precursor cell

Genes expressed here (1):
- lon-3 (Cuticle collagen lon-3): WBPaper00005272
